increased RNA level during cellular response to thiamine
Schizosaccharomyces pombe, PomBase single-locus phenotype annotations

A cell phenotype observed in the vegetative growth phase of the life cycle in which the amount of RNA measured in a cell during a cellular response to thiamine is higher than normal. Total RNA or a specific RNA may be affected.

Identifier: FYPO:0001243
Synonyms: increased RNA level during cellular response to thiamine during vegetative growth; increased RNA level during cellular response to vitamin B1; increased transcript level during cellular response to thiamine
Parent terms: is a increased RNA level during vegetative growth

Genes whose perturbation gives this phenotype (1):
- tnr3 (thiamine diphosphokinase Tnr3/ Nudix hydrolase fusion protein): tnr3-5 (unknown, Not assayed or wild type, transcript expression level) PMID:7961415
